Axenfeld anomaly
Homo sapiens, Human Phenotype Ontology gene annotations

Axenfeld's anomaly is a bilateral disorder characterized by a prominent, anteriorly displaced Schwalbe's line (posterior embryotoxon) and peripheral iris strands which span the anterior chamber angle to attach to Schwalbe's line.

Identifier: HP:0001492
Parent terms: is a Ocular anterior segment dysgenesis

Genes with this phenotype in their diseases (4):
- FOXC1 (forkhead box C1): anterior segment dysgenesis 3 (OMIM:601631, 1/5)
- JAG1 (jagged canonical Notch ligand 1): Alagille syndrome due to a JAG1 point mutation (OMIM:118450)
- SLC38A8 (solute carrier family 38 member 8): foveal hypoplasia - optic nerve decussation defect - anterior segment dysgenesis syndrome (OMIM:609218, occasional)
- ZEB2 (zinc finger E-box binding homeobox 2): Mowat-Wilson syndrome due to monosomy 2q22 (ORPHA:261537, occasional); Mowat-Wilson syndrome due to a ZEB2 point mutation (ORPHA:261552, occasional)
